Organism: Mus musculus
Source: Mouse Genome Informatics, Mammalian Phenotype annotations of single-gene genotypes

Genes whose perturbation gives this phenotype (14):
- Dlg5 (discs large MAGUK scaffold protein 5): Dlg5<tm1Vv>/Dlg5<tm1Vv> PMID:17765678
- Erbb3 (erb-b2 receptor tyrosine kinase 3): Erbb3<tm1Gne>/Erbb3<tm1Gne> PMID:9362461
- Foxc1 (forkhead box C1): Foxc1<ch>/Foxc1<ch>
- Hnrnph2 (heterogeneous nuclear ribonucleoprotein H2): Hnrnph2<em1Jpat>/Y PMID:37463454; Hnrnph2<em2Jpat>/Hnrnph2<+> PMID:37463454
- Htt (huntingtin): Htt<tm7Mem>/Htt<tm7Mem> PMID:9398841; Htt<tm1Mem>/Htt<tm7Mem> PMID:9398841
- Hydin (HYDIN, axonemal central pair apparatus protein): Hydin<hy3>/Hydin<hy3> PMID:4732188
- L1cam (L1 cell adhesion molecule): L1cam<tm1(tTA)Msch>/Y PMID:11164829; L1cam<tm1Mtei>/Y PMID:11164829; L1cam<tm1Sor>/Y PMID:9580664
- Mks1 (MKS transition zone complex subunit 1): Mks1<tm1a(EUCOMM)Wtsi>/Mks1<tm1a(EUCOMM)Wtsi> PMID:23454480
- Myh10 (myosin, heavy polypeptide 10, non-muscle): Myh10<tm4Rsad>/Myh10<tm4Rsad> PMID:20861308
- Myo9a (myosin IXa): Myo9a<tm1.2Bah>/Myo9a<tm1.2Bah> PMID:19828736
- Napa (N-ethylmaleimide sensitive fusion protein attachment protein alpha): Napa<hyh>/Napa<hyh> PMID:14575238
- Nek1 (NIMA (never in mitosis gene a)-related expressed kinase 1): Nek1<kat>/Nek1<kat> PMID:9070925; Nek1<kat-2J>/Nek1<kat-2J> PMID:9070925
- Rnd3 (Rho family GTPase 3): Rnd3<Gt(IST12405G10)Tigm>/Rnd3<Gt(IST12405G10)Tigm> PMID:23630292
- Uchl5 (ubiquitin carboxyl-terminal esterase L5): Uchl5<Gt(OST447189)Lex>/Uchl5<Gt(OST447189)Lex> PMID:21048919

Further genes annotated to more specific terms (15):
- Bicd2 (BICD cargo adaptor 2)
- Ccdc85c (coiled-coil domain containing 85C)
- Cfap206 (cilia and flagella associated protein 206)
- Dscam (DS cell adhesion molecule)
- Gli3 (GLI-Kruppel family member GLI3)
- hy1 (hydrocephalus 1)
- Katnip (katanin interacting protein)
- Kdm2b (lysine (K)-specific demethylase 2B)
- Npas3 (neuronal PAS domain protein 3)
- oh (obstructive hydrocephalus)
- Rfx4 (regulatory factor X, 4 (influences HLA class II expression))
- Smarcb1 (SWI/SNF related BAF chromatin remodeling complex subunit B1)
- Sptan1 (spectrin alpha, non-erythrocytic 1)
- Trim71 (tripartite motif-containing 71)
- Ulk4 (unc-51-like kinase 4)

Phenotype: abnormal cerebral aqueduct morphology
any structural anomaly of the channel in the mesencephalon that connects the third and fourth ventricles
Identifier: MP:0005537
Synonyms: abnormal aqueduct of midbrain morphology; abnormal aqueduct of Sylvius; abnormal aqueductus mesencephali morphology; abnormal mesencephalic duct morphology; abnormal mesencephalic vesicle morphology; abnormal midbrain cerebral aqueduct morphology
Parent terms: is a abnormal midbrain morphology; is a abnormal brain ventricular system morphology
Child terms with annotated genes: cerebral aqueductal stenosis (12); absent cerebral aqueduct (1); enlarged cerebral aqueduct (4)
